Organism: Bos taurus
Source: Gene Ontology annotations
Aspect: cellular component
Evidence codes: IBA biological aspect of ancestor; IEA electronic annotation; ISS sequence or structural similarity

Genes annotated directly (5):
- EIPR1: colocalizes with, IEA
- VPS50: part of, IEA
- VPS51 (VPS51 subunit of GARP complex): part of, ISS; IBA; IEA
- VPS52 (VPS52 subunit of GARP complex): part of, IEA
- VPS53 (VPS53 subunit of GARP complex): part of, IEA

GO term: EARP complex
A quatrefoil tethering complex required for endocytic recycling.
Identifier: GO:1990745
Parent terms: is a protein-containing complex; part of recycling endosome
